Organism: Homo sapiens
Source: Gene Ontology annotations
Aspect: biological process
Evidence codes: IBA biological aspect of ancestor; IDA direct assay; IMP mutant phenotype; NAS non-traceable author statement; TAS traceable author statement

Genes annotated directly (5):
- ETF1: involved in, IMP PMID:30682371; TAS PMID:7990965
- GSPT1 (G1 to S phase transition 1): involved in, IMP PMID:30682371
- OGFOD1 (2-oxoglutarate and iron dependent oxygenase domain containing 1): involved in, IMP PMID:24550447; IBA
- SHFL (shiftless antiviral inhibitor of ribosomal frameshifting): involved in, IDA PMID:30682371
- UPF1 (UPF1 RNA helicase and ATPase): involved in, NAS PMID:10999600; IMP PMID:9620853

Further genes annotated to more specific terms (1):
JMJD4

GO term: regulation of translational termination
Any process that modulates the frequency, rate or extent of translational termination.
Identifier: GO:0006449
Parent terms: is a regulation of translation; is a regulation of protein-containing complex disassembly
Regulates: regulates translational termination
Child terms with annotated genes: positive regulation of translational termination (1)
